SF126
Homo sapiens, Enrichr library DepMap WG CRISPR Screens Sanger CellLines 2019

Set type: genes whose CRISPR knockout reduces the fitness of a cancer cell line
Resource: https://depmap.org/

Genes (501):
TSEN54, MAD2L1BP, H3C11, ANKRD65, DEFB114, ZNF574, PPP1CA, GTF3C3, POLR1E, SRPRB, FAM204A, TUBG2, H2AB1, FAM25A, NDUFAB1, ACSL4, TFAM, PPP1R14B, CENPT, PTMS, SYT15, ARFRP1, DCP2, CEACAM6, PPP1R26,
PPP3CB, MPHOSPH8, SLC25A5, INTS5, PPAN-P2RY11, RANBP2, RNF24, TELO2, METAP2, MRPL23, OSBP, EXOC4, UBA3, PSG6, TTF1, MYL12A, CTAG1B, TBCC, DDX55, RUMY4, OLA1, YWHAZ, DAZL, PRP4K, TIMM22,
ZNF236, SLC39A10, RBM48, LILRA6, PSG4, PRAMEF11, PRAMEF7, ZNF559, CNGA1, ZNF622, EMC7, EEF1G, VPS72, ZNF83, KRTAP4-7, THG1L, XPO5, TAF8, TAF13, SCGB1C1, HAPLN2, MESD, CDK2, RBM28, UTP23,
ZZZ3, ISCA1, CNTNAP3B, FAM50A, SFTA2, FXN, WAPL, SUGT1, VTI1B, RNF103-CHMP3, PRKAR1A, SRP14, KRTAP12-4, MRPL27, SPRR2G, PAXBP1, FAM91A1, MTPAP, BTF3, USP17L10, PSG2, UQCC3, NUMA1, ABHD13, MRE11,
YWHAE, NSFL1C, NASP, RGPD2, GPHRA, RTEL1, ZRANB2, POTEG, BUD13, HEPN1, NBAS, URM1, H4C11, H2BC21, RNASEK, GTF2H2, METAP1, RTCB, EIF4G1, HSPE1-MOB4, EP400, PSTK, CEP85, EFHD2, CTDNEP1,
PRDM10, RPL10, ORC3, CRIPTO, VRK1, USP36, SUCLA2, KIAA1143, POLR3D, GOT2, SNRNP48, H2BC18, ATP2B1, NSMCE3, H3C8, TRMT10C, ADAMTS3, PDCD5, MOCS3, NAA25, PIK3R4, GFER, DMRTC2, MOB4, IQCB1,
SEC62, MIX23, EXTL3, GPR61, HIGD1A, SCAF1, AKTIP, USP18, COMMD6, HGS, RAB5A, ZC3H13, LENG8, WDR55, ACTB, SNX6, PRDX2, ATP5PD, PIGC, BAK1, FAR2, VHL, DHX33, MYH9, ANLN,
TRIM37, MRPL16, MRPS18C, FTSJ3, RIF1, TIMM29, C3orf38, AP1S2, KAT5, EMC6, POTEE, ANGPTL5, NUP35, PRAMEF1, MARS2, CCDC144NL, KRTAP9-6, SEC16A, ZNF148, ATP5F1C, TAF3, CAB39, ILK, FIS1, CNOT1,
CCDC86, RNF4, SURF4, MLST8, NELFA, NSMCE2, NOC4L, FGFR1, MNAT1, OXA1L, ADAR, MRPL42, ADAT3, CCDC107, NOTCH2NLA, HSP90B1, EXOC2, EHMT2, PTK2, ZNFX1, AMY1B, ATL2, EXTL2, CEPT1, PRDX1,
RBM44, GTF2H4, FDXR, USP8, MT1B, SKP2, ZNF285, KDM8, EIF4B, CRLS1, RSPH9, HNRNPA1, H3C15, TAF1D, TEX19, GTF3C5, RPN1, NOL11, UBE2N, COX6A1, PITRM1, RANBP3, LGALS9C, MIS18BP1, ATP5F1B,
RPUSD4, ARID2, PPIE, GABPB1, PGK1, TAF2, COPS3, H3C4, VPS36, TSC22D2, BPTF, WNK1, PCM1, EEF2KMT, NOP2, GPATCH1, NOC3L, HSCB, ZC3H18, EAF1, RRAGA, ZNF431, NFYB, KANSL1, STAG2,
CCDC174, ZNHIT6, ATP5MF, LMO7DN, FTH1, DDX50, E2F3, BLM, ALG13, KRTAP5-8, TPRKB, HSPD1, C16orf90, TRAPPC13, FECH, GTF2H3, ZNF501, NELFE, MRPL58, ARPC2, LAGE3, TSEN2, XRN1, RRAGC, CDCA5,
EDF1, SEC63, DNAJA1, RFC1, SMG7, MRPL57, NOLC1, YME1L1, RRP36, ACTR8, VPS35, SEPHS2, COMMD3, SOFU1, EXOC1, EIF1AY, PSMD8, SMS, VPS13D, SVBP, GTF2IRD2B, MAGEA2, DPAGT1, MIMS1, NFYA,
SFSWAP, UTP3, PTTG2, PLA2G10, KRT83, VNN2, ORM1, FANCI, RPN2, NXF2, KIF18B, DDX51, YIPF3, UBE2D2, C19orf53, MBTPS1, NOP9, MBTPS2, IL6ST, RMI1, EMC3, TRAIP, YARS2, HSPA13, PTBP1,
REV3L, CUL2, CDC25B, NHLRC2, CD3D, WDR48, VPS54, WDR46, UBE2S, BRD2, VPS52, UFM1, DDRGK1, LIG1, MED26, ACIN1, MRPS11, SIGLEC11, ZBED11, PNISR, DMRTC1, CMC2, BMPR1A, TMEM242, CMC1,
CSTF1, CELSR2, MAGED4, IPO7, ICE2, RPS19BP1, AZI2, UPK3BL1, BCAP29, CWF19L2, TRMT6, MRPL17, CALML6, RNF40, ZMAT5, KRT86, BAP1, PPRC1, ZNHIT3, POC1B-GALNT4, LGALS7B, CYFIP1, TCEAL3, CUL1, SRP72,
RCN1, HIGD2A, EMC2, KIF20A, ZNF143, CHMP5, POLR1G, NUTM2F, MT1H, AIRIM, MRPL45, GAR1, SPINK9, LIMS1, USE1, UBA5, BNIP3, IMMT, MTIF2, ITGAV, DNMT1, ACTR1A, CDS2, DDX11, RAB7A,
PAPOLA, TOR1AIP2, H2AC25, ATP5MGL, NDOR1, CIRSR, MED29, POLR1D, DYNC2LI1, DNAJC19, CTAGE9, RIC1, HBS1L, EMC4, MMGT1, RICTOR, XAGE3, CTU1, CCDC144A, USP1, ERCC4, PPP2CA, TAX1BP3, SNIP1, H2AC12,
KRTAP10-3, NACA, CCDC12, GPHRB, SURF6, PSMG1, PABIR1, SUPT4H1, BMF, TTC4, DDX3X, PAF1, TLK2, UFC1, ZNF98, SEPSECS, PRKRA, YEATS2, FERMT2, RPP25L, GPX4, PRKAG1, ZNF85, MRPS5, LSM10,
RPAIN, MED8, DPH1, SKA3, TBCE, AQP7, TAF5, UROD, TM2D2, SHQ1, BARD1, H2BC5, ASH2L, GOLT1B, NOP53, RPL36AL, SART1, FAM168A, HYOU1, ZNF593, ERCC6L, CEP192, PDAP1, NRBF2, XRCC2,
ANAPC15
